Gene list: regulation of cellular response to hypoxia (GO:1900037)
Species: Drosophila melanogaster
Database: FlyEnrichr library GO Biological Process GeneRIF Predicted zscore
Set type: genes predicted for the term from their co-expression with genes already linked to it

Genes (51):
ADD1, Brca2, Cenp-C, Chd1, chif, chm, CycA, CycE, da, dco, drosha, dx, E(bx), elg1, fs(1)h, G9a, Girdin, Gug, gwl, H, hang, Hip14, Jarid2, Kdm5, lin,
lola, mbt, mnb, msl-1, mus101, nito, Nup153, Pc, Pcl, psq, Ranbp21, raptor, RasGAP1, rictor, Sas-4, Sec15, Set8, Sfmbt, skd, sl, slpr, smg, ssp2, Tao, Top1,
yem
